Phenotype: mitophagy: decreased (sirolimus)
Species: Saccharomyces cerevisiae S288C
Database: Saccharomyces Genome Database phenotype annotations
Parent terms: is a mitophagy: decreased

Genes whose perturbation gives this phenotype (2):
- CDC14 (phosphoprotein phosphatase CDC14): conditional, classical genetics, permissive temperature (25°C), decrease in the processing of mtDHFR-GFP, a measure of mitophagic activity PMID:29694832
- WHI2 (Whi2p): null, classical genetics, sirolimus is rapamycin; required for induction of mitophagy in rapamycin treated cultures PMID:21429936
